nuclear-transcribed mRNA catabolic process
Danio rerio, ZFIN single-gene phenotypes, by affected structure or process

The chemical reactions and pathways resulting in the breakdown of nuclear-transcribed mRNAs in eukaryotic cells.

Identifier: GO:0000956
Synonyms: nuclear mRNA breakdown; nuclear mRNA catabolism; nuclear mRNA degradation
Parent terms: is a mRNA catabolic process
Child terms with annotated genes: nuclear-transcribed mRNA catabolic process, nonsense-mediated decay (2)
Aspect: biological process

Genes whose perturbation gives this phenotype (1):
- hbs1l (HBS1 like translational GTPase): (decreased occurrence) hbs1l<vbc10/vbc10> ZDB-PUB-210220-11

Further genes annotated to more specific terms (2):
- eftud2 (elongation factor Tu GTP binding domain containing 2)
- upf1 (UPF1 RNA helicase and ATPase)
